Gene list: PMC3606242-pone.0060086.s001.pdf-0-RSK1 RPS6KA1
Species: Homo sapiens
Database: Enrichr library Rummagene kinases
Study: PMC3606242
Set type: gene sets mined from supplementary tables of open-access papers
Resource: https://rummagene.com/

Genes (41):
BRSK2 BUB1B-PAK6 CAMK1 CHEK1 CLK2 CSK DAPK1 GCK HIPK2 INSR INSRR IRAK4 JAK2 MAP2K1 MAP3K11 MAP3K9 MAPK1 MAPK15 MAPK3 MAPK8 MAPK9 MAPKAPK5 MARK3 MELK MINK1
NUAK1 PAK4 PAK5 PAK6 PHKA2 PIM1 PIM2 PIM3 PKD1 RIPK2 RPS6KA3 RPS6KB1 STK11 STK3 SYK YES1
